# desensitization of G protein-coupled receptor signaling pathway

Organism: Homo sapiens
Source: Gene Ontology annotations
Aspect: biological process
Evidence codes: IBA biological aspect of ancestor; IC inferred by curator; IDA direct assay; IEA electronic annotation; IMP mutant phenotype; ISS sequence or structural similarity

The process that stops, prevents, or reduces the frequency, rate or extent of G protein-coupled receptor signaling pathway after prolonged stimulation with an agonist of the pathway.

Genes annotated directly (13):
- ARR3 (arrestin 3): involved in, IC (part of photoresponse recovery) PMID:37268727
- ARRB1 (arrestin beta 1): involved in, IDA PMID:37209686; IDA PMID:38175886
- ARRB2 (arrestin beta 2): involved in, IMP PMID:12582207; IDA PMID:16179383; IDA PMID:37209686; IDA PMID:38175886
- GIPR (gastric inhibitory polypeptide receptor): involved in, IEA
- GRK1 (G protein-coupled receptor kinase 1): involved in, IMP (part of photoresponse recovery) PMID:12601058; IMP PMID:12601058; IC (part of photoresponse recovery) PMID:15946941
- GRK2 (G protein-coupled receptor kinase 2): involved in, IDA PMID:14976224; IMP PMID:15102938; IDA PMID:16179383; IDA PMID:21799898; 4 more
- GRK3 (G protein-coupled receptor kinase 3): involved in, IDA PMID:21799898; IDA PMID:33859231; ISS; IBA; 1 more
- GRK4 (G protein-coupled receptor kinase 4): involved in, IDA PMID:16338988; IEA
- GRK6 (G protein-coupled receptor kinase 6): involved in, IDA PMID:19423652; IEA
- GRK7 (G protein-coupled receptor kinase 7): involved in, IC (part of photoresponse recovery) PMID:12601058; IMP (part of photoresponse recovery) PMID:12601058
- GRM5 (glutamate metabotropic receptor 5): involved in, IEA
- LY6G6E (lymphocyte antigen 6 family member G6E (pseudogene)): involved in, IBA
- SAG (S-antigen visual arrestin): involved in, IC (part of photoresponse recovery) PMID:26200343

Further genes annotated to more specific terms (5):
- GTF2H2 (general transcription factor IIH subunit 2)
- DRD3 (dopamine receptor D3)
- ADM (adrenomedullin)
- DRD2 (dopamine receptor D2)
- CALCA (calcitonin related polypeptide alpha)

Identifier: GO:0002029
Synonyms: desensitisation of G-protein coupled receptor protein signalling pathway; desensitization of G-protein coupled receptor protein signaling pathway
Parent terms: is a negative adaptation of signaling pathway; is a negative regulation of G protein-coupled receptor signaling pathway
Child terms with annotated genes: G protein-coupled receptor internalization (9)
